# Apoptosome (APOP)

Organism: Drosophila melanogaster
Source: FlyBase gene groups

Members (2):
- Dronc (Death regulator Nedd2-like caspase)
- Dark (Death-associated APAF1-related killer)

Identifier: FBgg0000129
